Organism: Homo sapiens
Source: miEAA, GO Annotations indirect mature

microRNAs (169):
hsa-miR-31-5p, hsa-miR-4786-5p, hsa-miR-6788-5p, hsa-miR-548as-5p, hsa-miR-4426, hsa-miR-548h-5p, hsa-miR-876-3p, hsa-miR-4691-3p, hsa-miR-4731-5p, hsa-miR-6509-5p, hsa-miR-186-5p, hsa-miR-6872-3p, hsa-miR-5581-3p, hsa-miR-6891-5p, hsa-miR-569, hsa-miR-548ap-5p, hsa-miR-548ad-5p, hsa-miR-33a-3p, hsa-miR-1253, hsa-miR-34a-5p, hsa-miR-6825-5p, hsa-miR-6085, hsa-miR-3184-5p, hsa-miR-559, hsa-miR-597-3p,
hsa-miR-335-5p, hsa-miR-548b-3p, hsa-miR-4468, hsa-miR-8085, hsa-miR-548ab, hsa-miR-548aq-5p, hsa-miR-1288-3p, hsa-miR-221-3p, hsa-miR-149-5p, hsa-miR-409-3p, hsa-miR-548ae-5p, hsa-miR-548b-5p, hsa-miR-4516, hsa-miR-133a-3p, hsa-miR-1275, hsa-miR-30a-5p, hsa-miR-4647, hsa-miR-302a-5p, hsa-miR-5703, hsa-miR-7111-5p, hsa-miR-548k, hsa-miR-4725-3p, hsa-miR-32-3p, hsa-miR-873-5p, hsa-miR-4748,
hsa-miR-6731-5p, hsa-miR-6780b-5p, hsa-miR-5693, hsa-miR-548ak, hsa-miR-4418, hsa-miR-6758-5p, hsa-miR-548o-5p, hsa-miR-769-5p, hsa-miR-203b-3p, hsa-miR-4723-5p, hsa-miR-5002-5p, hsa-miR-550a-3p, hsa-miR-200c-5p, hsa-miR-320a-3p, hsa-miR-4445-5p, hsa-miR-152-5p, hsa-miR-548w, hsa-miR-4433b-3p, hsa-miR-1233-5p, hsa-miR-4271, hsa-miR-5190, hsa-miR-28-5p, hsa-miR-6738-5p, hsa-miR-182-3p, hsa-miR-7106-5p,
hsa-miR-4495, hsa-miR-4775, hsa-miR-423-5p, hsa-miR-765, hsa-miR-762, hsa-miR-4525, hsa-miR-4434, hsa-miR-4446-3p, hsa-miR-4722-5p, hsa-miR-1286, hsa-miR-3662, hsa-miR-5192, hsa-miR-6783-5p, hsa-miR-1266-3p, hsa-miR-4768-3p, hsa-miR-548t-5p, hsa-miR-2053, hsa-miR-548a-5p, hsa-miR-3977, hsa-miR-548i, hsa-miR-6806-5p, hsa-miR-548az-5p, hsa-miR-548j-5p, hsa-miR-328-3p, hsa-miR-653-5p,
hsa-miR-10b-3p, hsa-miR-548n, hsa-miR-7-5p, hsa-miR-877-3p, hsa-miR-30a-3p, hsa-let-7b-5p, hsa-miR-4281, hsa-miR-637, hsa-miR-323a-5p, hsa-miR-625-5p, hsa-miR-8054, hsa-miR-6878-5p, hsa-miR-548au-5p, hsa-miR-5010-5p, hsa-miR-4464, hsa-miR-6870-5p, hsa-miR-92b-3p, hsa-miR-484, hsa-miR-133b, hsa-miR-548d-5p, hsa-miR-30c-1-3p, hsa-miR-548y, hsa-miR-548c-5p, hsa-miR-122b-5p, hsa-miR-30c-2-3p,
hsa-miR-5698, hsa-miR-3133, hsa-miR-6814-5p, hsa-miR-5087, hsa-let-7e-5p, hsa-miR-4276, hsa-miR-4711-3p, hsa-miR-194-3p, hsa-miR-4662b, hsa-miR-203a-5p, hsa-miR-548av-5p, hsa-miR-4665-5p, hsa-miR-548ay-5p, hsa-miR-4264, hsa-miR-5194, hsa-miR-8068, hsa-miR-5001-5p, hsa-miR-548bb-5p, hsa-miR-509-3-5p, hsa-miR-4492, hsa-miR-26a-5p, hsa-miR-5787, hsa-miR-142-3p, hsa-miR-1914-3p, hsa-miR-548ar-5p,
hsa-miR-3173-3p, hsa-miR-7158-3p, hsa-miR-6734-5p, hsa-miR-329-5p, hsa-miR-3139, hsa-miR-30e-3p, hsa-miR-708-5p, hsa-miR-4498, hsa-miR-4797-3p, hsa-miR-4505, hsa-miR-1205, hsa-miR-4779, hsa-miR-100-5p, hsa-miR-548l, hsa-miR-509-5p, hsa-miR-548am-5p, hsa-miR-4540, hsa-miR-6838-3p, hsa-miR-6778-5p

microRNA set: regulation of heart rate by hormone (GO:0003064)
